# GOBP_ACTIN_FILAMENT_BUNDLE_ORGANIZATION

Organism: Homo sapiens
Source: MSigDB 2026.2.Hs, GO biological process

actin filament bundle organization

Members (164):
ABL1, ACTG1, ACTN1, ADD1, ADD2, AIF1, AIF1L, ALMS1, AMOT, APOA1, ARAP1, ARHGAP28, ARHGAP6, ARHGEF10, ARHGEF10L, ARHGEF15, ARHGEF18, ARRB1, ASAP3, BAG4, BAIAP2, BAIAP2L1, BAIAP2L2, CALD1, CARMIL1,
CCDC88A, CCN2, CD47, CDC42, CFL1, CGNL1, CLASP1, CLASP2, CNP, CORO1B, CUL3, CX3CL1, DLC1, DMTN, DNM2, DPYSL3, EEF1A1, EPHA1, EPS8, ESPN, ESPNL, EVL, EZR, F11R, FAM107A,
FAM171A1, FERMT2, FHDC1, FHOD1, FHOD3, FLNA, FMN1, FMN2, FSCN1, FSCN2, FSCN3, GPR65, HSP90B1, ILK, INPP5K, ITGB1BP1, ITGB5, KCTD13, LCP1, LIMA1, LIMCH1, LIMD2, LIMK1, LIMS1, LPAR1,
LUZP1, MARCKS, MICAL1, MIR138-1, MIR149, MIR20A, MIR21, MTSS1, MYL9, MYO1B, MYOC, NEDD9, NF2, NRP1, OAZ3, PAK1, PAK2, PARVA, PAWR, PDLIM1, PDXP, PFN1, PFN2, PFN3, PHACTR1,
PHLDB2, PIK3R1, PLEK, PLS1, PLS3, PPFIA1, PPM1E, PPM1F, PRKN, PTGER4, PXN, RAB40B, RAC1, RAPGEF3, RFLNA, RFLNB, RGCC, RHOA, RHOC, RHOD, RHPN1, RHPN2, RHPN2P1, ROCK1, ROCK2,
S100A10, S1PR1, SDC4, SERPINF2, SFRP1, SH3PXD2B, SHANK1, SHANK3, SHROOM1, SHTN1, SLC9A1, SMAD3, SORBS1, SORBS3, SPIRE1, SPIRE2, SRC, SWAP70, SYNPO, SYNPO2, SYNPO2L, TAC1, TACR1, TACSTD2, TESK1,
TGFB3, TGFBR1, TJP1, TMEFF2, TNFAIP1, TPM1, TSC1, USH1C, VIL1, WAS, WASF2, WASL, WNT4, ZYX

Exact source: GO:0061572
